Organism: Drosophila melanogaster
Source: FlyBase gene groups

Members (6):
Pdss2, Fpps, Tango14, Dhdds, qless, qm

Gene group: Isoprenyl pyrophosphate synthases (IPPS)
Identifier: FBgg0001649
Parent terms: subgroup of Prenyltransferases (PTF)
